Set: dopamine catabolic process
Species: Homo sapiens
Database: Harmonizome dataset GO Biological Process Annotations 2025
Description: The chemical reactions and pathways resulting in the breakdown of dopamine, a catecholamine neurotransmitter and a metabolic precursor of noradrenaline and adrenaline. (Gene Ontology, GO_0042420)
Link: http://amigo.geneontology.org/amigo/term/GO:0042420
Set type: biological process
Association: gene-biological process associations from curated gene annotations
Measurement: association by literature curation

Genes (8):
- TOMT (transmembrane O-methyltransferase)
- SULT1A1 (sulfotransferase family 1A member 1)
- DBH (dopamine beta-hydroxylase)
- COMT (catechol-O-methyltransferase)
- MAOA (monoamine oxidase A)
- MAOB (monoamine oxidase B)
- MOXD1 (monooxygenase DBH like 1)
- SULT1A3 (sulfotransferase family 1A member 3)
